Organism: Gallus gallus
Source: Gene Ontology annotations
Aspect: biological process
Evidence codes: IEA electronic annotation

Genes annotated directly: involved in, IEA (4):
- EIF3B (eukaryotic translation initiation factor 3 subunit B)
- EIF3G (eukaryotic translation initiation factor 3, subunit G)
- EIF3A (eukaryotic translation initiation factor 3 subunit A)
- EIF3D (eukaryotic translation initiation factor 3 subunit D)

GO term: viral translational termination-reinitiation
A process which occurs as part of viral mRNA translation which allows expression of a downstream open reading frame (ORF) in a dicistronic mRNA. In this process, ribosomes translate the upstream ORF but following termination, a proportion of 40S subunits remain tethered to the mRNA and go on to re-initiate translation at the start codon of the downstream ORF.
Identifier: GO:0075525
Synonyms: termination reinitiation involved in viral translation; viral translation involving termination re-initiation; viral translation involving termination-reinitiation; viral translation involving translational stop-start
Parent terms: is a viral process; part of viral translation
